ASPA
Homo sapiens, Harmonizome dataset Pathway Commons Protein-Protein Interactions

aspartoacylase. This gene encodes an enzyme that catalyzes the conversion of N-acetyl_L-aspartic acid (NAA) to aspartate and acetate. NAA is abundant in the brain where hydrolysis by aspartoacylase is thought to help maintain white matter. This protein is an NAA scavenger in other tissues. Mutations in this gene cause Canavan disease. Alternatively spliced transcript variants have been found for this gene. [provided by RefSeq, Jul 2008] (NCBI Entrez Gene Database, 443)

Link: http://www.ncbi.nlm.nih.gov/gene/443
Set type: interacting protein
Association: protein-protein associations from low-throughput or high-throughput protein-protein interaction data
Measurement: association by data aggregation

Genes (1):
- ONECUT1 (one cut homeobox 1)
